# PIAS2

Organism: Homo sapiens
Source: miEAA, miRTarBase mature

microRNAs (47):
- hsa-miR-4493
- hsa-miR-3140-3p
- hsa-miR-1304-3p
- hsa-miR-6848-3p
- hsa-miR-6829-3p
- hsa-miR-4722-3p
- hsa-miR-532-3p
- hsa-miR-497-3p
- hsa-miR-6727-3p
- hsa-miR-3664-5p
- hsa-miR-129-5p
- hsa-miR-4713-5p
- hsa-miR-6783-3p
- hsa-miR-133b
- hsa-miR-4279
- hsa-miR-6747-3p
- hsa-miR-6794-3p
- hsa-miR-215-3p
- hsa-miR-605-3p
- hsa-miR-5007-5p
- hsa-miR-1976
- hsa-miR-4485-5p
- hsa-miR-498-5p
- hsa-miR-6852-5p
- hsa-miR-6791-3p
- hsa-miR-1281
- hsa-miR-3658
- hsa-miR-660-3p
- hsa-miR-6126
- hsa-miR-6856-5p
- hsa-miR-6773-3p
- hsa-miR-6507-5p
- hsa-miR-1343-3p
- hsa-miR-26b-5p
- hsa-miR-6879-3p
- hsa-miR-23a-5p
- hsa-miR-6758-5p
- hsa-miR-23b-5p
- hsa-miR-4639-3p
- hsa-miR-1303
- hsa-miR-4720-3p
- hsa-miR-6843-3p
- hsa-miR-6742-3p
- hsa-miR-939-3p
- hsa-miR-133a-3p
- hsa-miR-2116-3p
- hsa-miR-150-5p
